# IGR37 SKIN TenPx01

Organism: Homo sapiens
Source: Enrichr library CCLE Proteomics 2020
Set type: proteins with high abundance in a cell line or tissue by mass spectrometry
Resource: https://portals.broadinstitute.org/ccle

Genes (199):
ABCD1 ABHD6 ACAN ACTN2 AGAP3 AKAP19 AMBRA1 ANGPTL2 ANKRD13C ATAD3A ATP6V0A1 ATP6V0C ATP6V0D1 ATP6V0D2 ATP6V1B2 ATP6V1C1 ATP6V1D B4GALT2 BIRC7 BLM BRWD3 C19orf12 C6orf141 CACNA1C CAPG
CAPN6 CD83 CDK2 CENPO CHD1 CHST6 CLCN7 CNP CNTNAP2 COL25A1 CTSK CYGB CYTH3 DCAF4 DCT DDX24 DDX47 DEPDC7 DHX33 DMXL2 DPP10 DUSP4 DYNLT3 EPS15 FGL2
FHAD1 FMO3 FN3K GANC GAS2L3 GK GNAO1 GNL3 GRAMD4 H1-4 HADHA HADHB HAGHL HOXC13 IMP3 INTS9 IPO5 ITPKB JAGN1 JAKMIP2 KRR1 KSR2 LCP2 LEPROTL1 LIPE
LRCH1 MAN1C1 MAP3K11 MED15 MFSD12 MICAL1 MIMS2 MITF MLANA MMP16 MRAS MREG MT-ND3 MT-ND4 MTFMT MTUS2 MUL1 MYO1G MYO5A MYO9B NCAPG2 NDUFA13 NDUFA8 NDUFB7 NDUFC1
NDUFS7 NEDD4L NKX2-5 NPAT NR4A1 NR4A3 NRK NSUN5 OCA2 OSTM1 PDE3A PES1 PIGB PKMYT1 PLEKHM3 PLXNC1 PMEL POLB POP1 PRICKLE3 PRMT7 PSME3 QPCT RAB27A RAB32
RAB33A RAB7A RAD54L RAD54L2 RCCD1 REEP1 RENBP RETREG1 RHOA RHOQ RMP64 ROBO2 RPP14 RPP30 RRP1 RSL1D1 RTTN RUNX3 RUSF1 SAAL1 SEMA3D SEMA6A SHQ1 SLC16A6 SLC19A2
SLC1A4 SLC24A5 SLC25A30 SLC31A1 SLC35B4 SLC39A13 SLC45A2 SLC6A15 SLC71A2 SMPD2 SOX10 SPG11 SPIRE2 ST3GAL6 STAG2 STOML1 STRADB STX1B STX7 SUZ12 TAF1C TBC1D16 TDRD7 TENT4A TERF2
TET1 TFE3 THEMIS THEMIS2 TMEM101 TMEM161B TMEM268 TNFAIP3 TNFRSF13B TOMM6 TSPAN10 TTC21A TTYH3 TYRP1 USP36 VAMP3 VPS11 VPS8 WIPI1 ZBTB32 ZFYVE16 ZNF362 ZNF594 ZNF724
